# endovascular

Organism: Homo sapiens
Source: Harmonizome dataset GeneRIF Biological Term Annotations
Set type: biological term
Association: gene-biological term associations from literature-supported statements describing functions of genes
Measurement: association by literature curation

Genes (11):
- VEGFC (vascular endothelial growth factor C)
- C1QBP (complement C1q binding protein)
- VEGFA (vascular endothelial growth factor A)
- TNF (tumor necrosis factor)
- KL (klotho)
- FGF23 (fibroblast growth factor 23)
- MMP9 (matrix metallopeptidase 9)
- NPPB (natriuretic peptide B)
- HIF1A (hypoxia inducible factor 1 subunit alpha)
- CRP (C-reactive protein)
- CXCL12 (C-X-C motif chemokine ligand 12)
